Organism: Danio rerio
Source: Alliance of Genome Resources disease annotations
Evidence codes: IEA electronic annotation

Associated genes (1):
- stk33 (serine/threonine kinase 33): implicated via orthology, IEA based on STK33 (Hsa)

Disease: spermatogenic failure 93
A spermatogenic failure characterized by nonosbtructive azoospermia or multiple morphologic abnormalities of the sperm flagella and markedly reduced progressive sperm motility that has material basis in homozygous mutation in the STK33 gene on chromosome 11p15.4.
Identifier: DOID:0070592
Synonyms: SPGF93
Parent terms: is a autosomal recessive disease; is a spermatogenic failure
